# ZNF331 (zinc finger protein 331)

Organism: Homo sapiens
Source: ChEA3 tissue library, cervix
Content: genes co-expressed with the factor in samples of this tissue

Co-expressed genes (300):
GEM, NR4A2, TAC1, SERTM1, TRBVB, MSX2, EVX2, C1QL2, NFIL3, MEDAG, KRTAP17-1, CHSY1, ID2, DACT1, AC009237.2, FOXF1, STC1, LIMS4, RP11-1033H12.3, RP11-267C16.2, RP11-846F4.11, SETD6P1, PTGER2, CTD-2195M15.1, RP11-598D12.5,
OR7E160P, VN1R76P, FAM90A20, RP11-471N19.1, INSIG1, EEF1A1P40, HAND2, RP11-72M10.4, TRIM51JP, IRF4, NAP1L5, NAP1L4P2, FABP5P14, ASCL1, HMGN1P5, RP11-1396O13.22, RP11-241N4.2, RP11-68D16.2, U66059.29, RP11-90P16.1, COX6B1P6, RP11-812E19.14, RP11-580P21.1, TSHZ1, SATB1,
B3GALNT2P1, OR13C5, DEFB125, RSPO2, MMP23A, HSPB2, CHRM2, MCHR1, RP11-11A9.2, AC026369.1, PLAAT5, WBP2P1, EIF2AP4, SLC7A14, PROX1, RP11-1236K1.8, RP1-172I22.1, RXFP1, TSHZ3, AC006033.22, SOCS1, AC139085.2, RP11-449I17.9, TCEAL5, PLXNC1,
ADAMTS1, RBM24, GPNMB, AP1S2, RP4-592A1.4, RHOU, GSC, MTND2P30, PLXDC2, LONRF2, CSRNP3, BHLHE23, RP5-944M2.4, ARHGAP24, TSHB, MYZAP, MITF, SAR1AP4, PIGFP1, RASSF3, DOK6, RHOJ, GREM1, SPATA18, TACR3,
CYP27A1, COL21A1, ADCY8, GPR137B, AKAP19, GADD45G, SH3BGRL, VIM, VGLL2, RHOQ, TMEM252, PRLR, LRCH2, TCF4, KIAA1755, AL139333.1, TMSB4X, RP11-290I21.2, LLNLF-191C12.1, COL6A6, DPP4, IDI1, ST6GALNAC3, AC010904.1, GHR,
ALDH1A2, RCAN2, OR1I1, CPQ, METTL15P3, ANK2, FGF20, HOXA13, UBL3, TRIM22, MFAP5, TMEFF1, ZIM2, KDM7A, RP11-722G7.1, SLC7A8, RGL1, PRSS35, TNP1, FGF7, CSGALNACT2, SNX30, GSPT2, PLEKHH2, RUFY3,
RP11-109P14.2, HSPE1P26, NEFM, AP000349.1, AP000349.2, SNN, EDA2R, HOXD13, PXK, RGN, HAS1, HS3ST5, DACH1, PDGFD, MAP1B, COL1A2, FIBIN, GRIA3, STK25P1, SC5D, RP11-1134I14.4, IL17RD, RP11-328P23.3, RP11-848P1.7, GLIPR2,
ARLN, NMUR2, XG, VCAN, COL6A3, LRRTM3, CATSPERT, CH17-333M13.1, LRRC17, MAF, CTSK, TMEM35A, ASPN, C1QTNF5, WASHC3, SYT11, PCDHGA3, DNAI3, NAP1L3, RASD1, ARMCX1, SCP2, CMTM3, RP11-434C1.6, SFRP1,
COL14A1, CAMK2D, RP4-798A17.5, THEM7P, PCDH10, LRRN4CL, MOXD1, TMEM119, CELF2, MLPH, TWIST2, GVINP2, S1PR3, BNIP3L, FCGRT, BORCS7, TENM4, SERINC5, TMEM132D, ZFYVE16, DRAM1, SPOCK1, DENND2A, STMN2, MOB1B,
RGS2, ZC2HC1A, HIC1, NLGN1, RSPO1, CIDEA, DIXDC1, MGP, CLDN11, GDF10, MRPS36P4, NFASC, CERT1, CTSB, AMOT, KAT2B, PTGIS, MPHOSPH8, CORO2B, RP11-63E5.1, ST6GAL2, NR4A3, PTP4A1P4, PWWP3B, NOL4,
LUM, PROKR1, SLC17A5, TMSB15A, POSTN, SMIM14, FOXO1, PDZRN3, FAT3, TYRL, HECA, HYDIN2, FNIP2, RARRES2P11, RORB, LRRN1, GNA14, PDPN, PCDHGA12, BEX4, ALDH1A1, C14orf132, MTCL3, SLC38A11, CYS1,
CNTN5, MRPL42P6, CHMP1B, TEK, ANXA5, ST8SIA2, YPEL5, ARHGAP31, CRYAB, N4BP2L1, FRZB, SNAP91, SGIP1, TCEAL7, IGKV1OR2-1, DNAJB9, RP11-178L8.1, RCBTB2, LRFN5, JAM2, GBP2, PKD2, CAB39L, F2RL1, VPS41
